Organism: Homo sapiens
Source: TISSUES (Jensen lab), knowledge channel; confidence from 1 to 5
Aspect: BrendaTissueOBO

Genes annotated directly (1):
- TMEM147 (transmembrane protein 147): confidence 4, UniProtKB-RC

Term: tongue epithelium
Identifier: BTO:0000992
Parent terms: is a epithelium; part of tongue
